Spironucleus vortens: curated Gene Ontology annotations
Source: UniProt-GOA
Evidence codes: ISS sequence or structural similarity

cytoplasmic translational initiation (biological process, GO:0002183)
- O36041 (Eukaryotic translation initiation factor 2 subunit gamma): involved in, ISS PMID:31836389

eukaryotic translation initiation factor 2 complex (cellular component, GO:0005850)
- O36041: part of, ISS; part of, ISS PMID:31836389

GTPase activity (molecular function, GO:0003924)
- O36041: enables, ISS

methionyl-initiator methionine tRNA binding (molecular function, GO:1990856)
- O36041: enables, ISS
